Set: DNA packaging complex
Species: Homo sapiens
Database: Enrichr library Jensen COMPARTMENTS
Set type: proteins located in a subcellular compartment
Resource: http://compartments.jensenlab.org/

Genes (101):
- CENPA (centromere protein A)
- H1-0 (H1.0 linker histone)
- H1-1 (H1.1 linker histone, cluster member)
- H1-10 (H1.10 linker histone)
- H1-2 (H1.2 linker histone, cluster member)
- H1-3 (H1.3 linker histone, cluster member)
- H1-4 (H1.4 linker histone, cluster member)
- H1-5 (H1.5 linker histone, cluster member)
- H1-6 (H1.6 linker histone, cluster member)
- H1-8 (H1.8 linker histone)
- H2AB1 (H2A.B variant histone 1)
- H2AB3 (H2A.B variant histone 3)
- H2AC1 (H2A clustered histone 1)
- H2AC11 (H2A clustered histone 11)
- H2AC12 (H2A clustered histone 12)
- H2AC13 (H2A clustered histone 13)
- H2AC14 (H2A clustered histone 14)
- H2AC15 (H2A clustered histone 15)
- H2AC16 (H2A clustered histone 16)
- H2AC17 (H2A clustered histone 17)
- H2AC18 (H2A clustered histone 18)
- H2AC20 (H2A clustered histone 20)
- H2AC21 (H2A clustered histone 21)
- H2AC25 (H2A clustered histone 25)
- H2AC4 (H2A clustered histone 4)
- H2AC6 (H2A clustered histone 6)
- H2AC7 (H2A clustered histone 7)
- H2AC8 (H2A clustered histone 8)
- H2AJ (H2A.J histone)
- H2AX (H2A.X variant histone)
- H2AZ1 (H2A.Z variant histone 1)
- H2AZ2 (H2A.Z variant histone 2)
- H2BC1 (H2B clustered histone 1)
- H2BC10 (H2B clustered histone 10)
- H2BC11 (H2B clustered histone 11)
- H2BC12 (H2B clustered histone 12)
- H2BC13 (H2B clustered histone 13)
- H2BC14 (H2B clustered histone 14)
- H2BC15 (H2B clustered histone 15)
- H2BC17 (H2B clustered histone 17)
- H2BC18 (H2B clustered histone 18)
- H2BC21 (H2B clustered histone 21)
- H2BC26 (H2B clustered histone 26)
- H2BC3 (H2B clustered histone 3)
- H2BC4 (H2B clustered histone 4)
- H2BC5 (H2B clustered histone 5)
- H2BC6 (H2B clustered histone 6)
- H2BC7 (H2B clustered histone 7)
- H2BC8 (H2B clustered histone 8)
- H2BC9 (H2B clustered histone 9)
- H2BW1 (H2B.W histone 1)
- H2BW2 (H2B.W histone 2)
- H3-3A (H3.3 histone A)
- H3-3B (H3.3 histone B)
- H3-4 (H3.4 histone, cluster member)
- H3-5 (H3.5 histone)
- H3C1 (H3 clustered histone 1)
- H3C10 (H3 clustered histone 10)
- H3C11 (H3 clustered histone 11)
- H3C12 (H3 clustered histone 12)
- H3C15 (H3 clustered histone 15)
- H3C2 (H3 clustered histone 2)
- H3C3 (H3 clustered histone 3)
- H3C4 (H3 clustered histone 4)
- H3C6 (H3 clustered histone 6)
- H3C7 (H3 clustered histone 7)
- H3C8 (H3 clustered histone 8)
- H4C1 (H4 clustered histone 1)
- H4C11 (H4 clustered histone 11)
- H4C12 (H4 clustered histone 12)
- H4C13 (H4 clustered histone 13)
- H4C14 (H4 clustered histone 14)
- H4C15 (H4 clustered histone 15)
- H4C16 (H4 histone 16)
- H4C2 (H4 clustered histone 2)
- H4C3 (H4 clustered histone 3)
- H4C4 (H4 clustered histone 4)
- H4C5 (H4 clustered histone 5)
- H4C6 (H4 clustered histone 6)
- H4C7 (H4 clustered histone 7)
- H4C8 (H4 clustered histone 8)
- H4C9 (H4 clustered histone 9)
- HP1BP3 (heterochromatin protein 1 binding protein 3)
- IRF4 (interferon regulatory factor 4)
- KAT6A (lysine acetyltransferase 6A)
- MACROH2A1 (macroH2A.1 histone)
- MACROH2A2 (macroH2A.2 histone)
- MPHOSPH8 (M-phase phosphoprotein 8)
- NCAPD2 (non-SMC condensin I complex subunit D2)
- NCAPD3 (non-SMC condensin II complex subunit D3)
- NCAPG (non-SMC condensin I complex subunit G)
- NCAPH (non-SMC condensin I complex subunit H)
- PRM1 (protamine 1)
- PRM2 (protamine 2)
- PRM3 (protamine 3)
- SHPRH (SNF2 histone linker PHD RING helicase)
- SLF1 (SMC5/6 complex localization factor 1)
- SMC2 (structural maintenance of chromosomes 2)
- SMC4 (structural maintenance of chromosomes 4)
- TNP1 (transition protein 1)
- TNP2 (transition protein 2)
